THRAP3
Homo sapiens, miEAA, NPInter mature

microRNAs (71):
- hsa-miR-24-2-5p
- hsa-miR-376a-5p
- hsa-miR-4278
- hsa-miR-133b
- hsa-miR-4291
- hsa-miR-326
- hsa-miR-1265
- hsa-miR-221-3p
- hsa-miR-570-3p
- hsa-miR-551b-3p
- hsa-miR-155-3p
- hsa-miR-3184-5p
- hsa-miR-3143
- hsa-miR-3142
- hsa-miR-1323
- hsa-miR-548c-3p
- hsa-miR-532-3p
- hsa-miR-29b-2-5p
- hsa-miR-889-3p
- hsa-miR-30b-3p
- hsa-miR-302a-3p
- hsa-miR-637
- hsa-miR-4251
- hsa-miR-1286
- hsa-miR-3150a-3p
- hsa-miR-133a-3p
- hsa-miR-4261
- hsa-miR-16-2-3p
- hsa-miR-3175
- hsa-miR-548f-3p
- hsa-miR-548a-3p
- hsa-miR-3119
- hsa-miR-3133
- hsa-miR-767-3p
- hsa-miR-2355-5p
- hsa-miR-3202
- hsa-miR-580-3p
- hsa-miR-524-3p
- hsa-miR-3173-3p
- hsa-miR-561-3p
- hsa-miR-410-3p
- hsa-miR-203a-3p
- hsa-miR-520d-3p
- hsa-miR-1914-3p
- hsa-miR-4271
- hsa-miR-214-3p
- hsa-miR-711
- hsa-miR-589-3p
- hsa-miR-4311
- hsa-miR-548g-3p
- hsa-miR-378a-3p
- hsa-miR-877-3p
- hsa-miR-222-3p
- hsa-miR-125b-5p
- hsa-miR-761
- hsa-miR-9-3p
- hsa-miR-3192-5p
- hsa-miR-143-3p
- hsa-miR-548e-3p
- hsa-miR-624-3p
- hsa-miR-186-3p
- hsa-miR-558
- hsa-miR-323a-3p
- hsa-miR-125a-3p
- hsa-miR-660-5p
- hsa-miR-576-3p
- hsa-miR-548o-3p
- hsa-miR-423-3p
- hsa-miR-138-2-3p
- hsa-miR-195-3p
- hsa-miR-615-3p
